Phenotype: Sclerosis of foot bone
Species: Homo sapiens
Database: Human Phenotype Ontology gene annotations
Description: An elevation in bone density in one or more foot bones. Sclerosis is normally detected on a radiograph as an area of increased opacity.
Identifier: HP:0100925
Synonyms: Increased bone density in foot bone; Sclerosis of bones of the feet
Parent terms: is a Increased bone mineral density
Child terms with annotated genes: Metatarsal diaphyseal endosteal sclerosis (1); Tarsal sclerosis (3)

Genes with this phenotype in their diseases (1):
- LEMD3 (LEM domain containing 3): Isolated osteopoikilosis (ORPHA:166119, frequent)

Further genes annotated to more specific terms (3):
EBP, LRP5, NGLY1
